Organism: Homo sapiens
Source: Harmonizome
SNP-phenotype associations curated by ClinVar users from various sources

Hereditary diffuse leukoencephalopathy with spheroids: CSF1R
  Hereditary diffuse leukoencephalopathy with axonal spheroids and pigmented glia is a rare autosomal dominant disease characterized by a complex phenotype including progressive dementia, apraxia, apathy, impaired balance, parkinsonism, spasticity and epilepsy. (Orphanet Rare Disease Ontology, Orphanet_313808)
Corneal dystrophy, fuchs endothelial, 8: AGBL1
Cone-rod dystrophy, X-linked 1: RPGR
Cutaneous amyloidosis: OSMR
  The presence of amyloid deposition in the superficial dermis. (Human Phenotype Ontology, HP_0012309)
Limb-girdle muscular dystrophy-dystroglycanopathy, type C1: POMT1
Pigmentary pallidal degeneration: PANK2
46,XY gonadal dysgenesis, partial, with minifascicular neuropathy: DHH
Dilated cardiomyopathy 1Y: TPM1
Macular dystrophy, vitelliform, 5: IMPG2
Speech-language disorder 1: FOXP2
Thiel-Behnke corneal dystrophy: TGFBI
  Thiel-Behnke corneal dystrophy (TBCD) is a rare form of superficial corneal dystrophy characterized by sub-epithelial honeycomb-shaped corneal opacities in the superficial cornea, and progressive visual impairment. (Orphanet Rare Disease Ontology, Orphanet_98960)
Focal segmental glomerulosclerosis 7: PAX2
Giant axonal neuropathy: GAN
Palmoplantar keratoderma, nonepidermolytic, focal: KRT6C
Capillary malformation-arteriovenous malformation: RASA1
Polymicrogyria, bilateral occipital: FIG4
Limb-girdle muscular dystrophy-dystroglycanopathy, type C5: FKRP
Brody myopathy: ATP2A1
  OMIM mapping confirmed by DO. [SN]. (Human Disease Ontology, DOID_0050692)
Myopathy, centronuclear, 3: MYF6
Rhizomelic chondrodysplasia punctata type 3: AGPS
Osteogenesis imperfecta type I: COL1A1
Miyoshi myopathy: DYSF
  Miyoshi myopathy (MM) is a distal myopathy (see this term) characterized by weakness in the distal lower extremity posterior compartment (gastrocnemius and soleus muscles) and is associated with difficulties in standing on tip toes. (Orphanet Rare Disease Ontology, Orphanet_45448)
Microphthalmia syndromic 5: OTX2
Microphthalmia syndromic 9: STRA6
Metachromatic leukodystrophy, mild: ARSA
Limb-girdle muscular dystrophy-dystroglycanopathy, type C2: POMT2
Rett's disorder: MECP2
  A pervasive developmental disease that is a neurological and developmental disorder that mostly occurs in females and is caused_by a mutation on the MECP2 gene on the X chromosome. Infants with Rett syndrome seem to grow and develop normally at first, but then stop developing and even lose skills and abilities. (Human Disease Ontology, DOID_1206)
Split-hand/foot malformation 1: DLX5
Keratosis palmoplantaris striata 1: DSG1
Acrocephalosyndactyly type I: FGFR2

Collection: ClinVar Gene-Phenotype Associations
